Organism: Homo sapiens
Source: miEAA, NPInter mature

microRNAs (94):
- hsa-miR-1182
- hsa-miR-1224-3p
- hsa-miR-1226-3p
- hsa-miR-1244
- hsa-miR-125a-3p
- hsa-miR-125b-5p
- hsa-miR-1266-5p
- hsa-miR-1271-3p
- hsa-miR-1271-5p
- hsa-miR-128-3p
- hsa-miR-129-5p
- hsa-miR-1306-3p
- hsa-miR-132-3p
- hsa-miR-133b
- hsa-miR-136-3p
- hsa-miR-144-3p
- hsa-miR-148a-3p
- hsa-miR-148b-3p
- hsa-miR-15b-5p
- hsa-miR-16-1-3p
- hsa-miR-182-3p
- hsa-miR-183-3p
- hsa-miR-190b-5p
- hsa-miR-195-3p
- hsa-miR-196b-3p
- hsa-miR-199a-3p
- hsa-miR-199a-5p
- hsa-miR-199b-3p
- hsa-miR-199b-5p
- hsa-miR-19a-3p
- hsa-miR-19b-1-5p
- hsa-miR-19b-2-5p
- hsa-miR-200b-5p
- hsa-miR-200c-3p
- hsa-miR-2052
- hsa-miR-212-5p
- hsa-miR-214-5p
- hsa-miR-216a-3p
- hsa-miR-219a-5p
- hsa-miR-224-5p
- hsa-miR-24-2-5p
- hsa-miR-25-3p
- hsa-miR-27a-3p
- hsa-miR-27b-3p
- hsa-miR-31-3p
- hsa-miR-3127-5p
- hsa-miR-3129-5p
- hsa-miR-3186-3p
- hsa-miR-324-3p
- hsa-miR-3529-5p
- hsa-miR-361-3p
- hsa-miR-362-5p
- hsa-miR-363-5p
- hsa-miR-367-3p
- hsa-miR-3681-3p
- hsa-miR-376a-3p
- hsa-miR-376b-3p
- hsa-miR-379-3p
- hsa-miR-382-5p
- hsa-miR-409-5p
- hsa-miR-424-5p
- hsa-miR-4259
- hsa-miR-4280
- hsa-miR-429
- hsa-miR-4319
- hsa-miR-4328
- hsa-miR-433-3p
- hsa-miR-4458
- hsa-miR-452-3p
- hsa-miR-491-3p
- hsa-miR-493-5p
- hsa-miR-494-3p
- hsa-miR-497-3p
- hsa-miR-499a-3p
- hsa-miR-500b-5p
- hsa-miR-503-3p
- hsa-miR-510-5p
- hsa-miR-520d-3p
- hsa-miR-524-3p
- hsa-miR-548c-3p
- hsa-miR-548k
- hsa-miR-551b-3p
- hsa-miR-564
- hsa-miR-571
- hsa-miR-582-3p
- hsa-miR-670-3p
- hsa-miR-6835-3p
- hsa-miR-744-3p
- hsa-miR-92a-1-5p
- hsa-miR-92b-3p
- hsa-miR-96-3p
- hsa-miR-96-5p
- hsa-miR-99a-3p
- hsa-miR-99b-3p

microRNA set: UCK2
